Gene list: rap1gap
Organism: Homo sapiens
Source: Harmonizome dataset GeneRIF Biological Term Annotations
Set type: biological term
Association: gene-biological term associations from literature-supported statements describing functions of genes
Measurement: association by literature curation
RAP1 GTPase activating protein. This gene encodes a type of GTPase-activating-protein (GAP) that down-regulates the activity of the ras-related RAP1 protein. RAP1 acts as a molecular switch by cycling between an inactive GDP-bound form and an active GTP-bound form. The product of this gene, RAP1GAP, promotes the hydrolysis of bound GTP and hence returns RAP1 to the inactive state whereas other proteins, guanine nucleotide exchange factors (GEFs), act as RAP1 activators by facilitating the conversion of RAP1 from the GDP- to the GTP-bound form. In general, ras subfamily proteins, such as RAP1, play key roles in receptor-linked signaling pathways that control cell growth and differentiation. RAP1 plays a role in diverse processes such as cell proliferation, adhesion, differentiation, and embryogenesis. Alternative splicing results in multiple transcript variants encoding distinct proteins. [provided by RefSeq, Aug 2011] (NCBI Entrez Gene Database, 5909)

Genes (10):
- EZH2 (enhancer of zeste 2 polycomb repressive complex 2 subunit)
- GRN (granulin precursor)
- GSK3B (glycogen synthase kinase 3 beta)
- MIR101-1 (microRNA 101-1)
- MIR31 (microRNA 31)
- MMP2 (matrix metallopeptidase 2)
- MMP9 (matrix metallopeptidase 9)
- PTGER4 (prostaglandin E receptor 4)
- RAP1A (RAP1A, member of RAS oncogene family)
- RAP1GAP (RAP1 GTPase activating protein)
